FDH-O iModulon
Escherichia coli K-12 MG1655, iModulonDB, dataset precise815

Category: Energy Metabolism
Method: independent component analysis of an RNA expression compendium
Expression variance explained: 0.15%

Member genes:
- fdnH (b1475): formate dehydrogenase N subunit beta [Energy production and conversion]
- ynjE (b1757): molybdopterin synthase sulfurtransferase [Cell wall/membrane/envelope biogenesis]
- yedE (b1929): putative selenium transporter YedE [Function unknown]
- yedF (b1930): putative sulfurtransferase YedF [Post-translational modification, protein turnover,and chaperones]
- fdoI (b3892): formate dehydrogenase O subunit gamma [Energy production and conversion]
- fdoH (b3893): formate dehydrogenase O subunit beta [Energy production and conversion]
- fdoG (b3894): formate dehydrogenase O subunit alpha [Energy production and conversion]
